Transcription factor: HOXA10 (homeobox A10)
Organism: Homo sapiens
Source: ChEA3 tissue library, brain
Content: genes co-expressed with the factor in samples of this tissue

Co-expressed genes (300):
COL14A1, SLC22A3, HOXC10, HOXA11, MYOD1, COL12A1, COL5A1, ADGRA2, COL5A2, ECEL1, COL1A2, MEOX2, COL26A1, TWIST2, SULF2, PRSS56, HOXD9, EDNRA, COL25A1, DCHS1, PDE3A, HOXD10, WFIKKN2, HOXA9, MKX,
NPR3, FBLN2, MRC2, PRRX1, FBXO32, FBLN5, CD99, EMILIN1, ITGA8, COL23A1, IGSF3, HOXC11, GRP, FAT1, LTBP4, COL3A1, TGFB2, DTHD1, SDC3, TTYH3, RARG, SLC4A2, MME, LLGL1, HOXD11,
AGRN, NYNRIN, GANAB, PTK7, GOLM1, TNMD, HMCN1, NLRP1, CANX, NR4A3, ANOS1, CTD-2105E13.6, IGFBP5, TMEM100, MDFI, AGTR2, DLG5, MXRA5, HAND2, KIF26B, VCAN, SEC61A1, GALNT2, STAT3, DCN,
TNRC18, SDK1, COL16A1, CALR, P4HB, MTA2, COL8A2, RAVER1, ADAMTS15, S1PR3, TP53TG3B, ITGB5, TSSK5P, SELENON, PDE4D, AC093724.2, TACR1, FADS2, FBLN1, FLNB, TIMP2, HOXA10-HOXA9, SH3PXD2B, FKBP10, GNG12,
TP53TG3, AKT1, PRRC2A, HDLBP, PLXNB2, NOTCH1, WIF1, GPT2, NEFHP1, BCL9L, INPPL1, SEMA3F, C1QTNF8, MAZ, NKX6-1, MRGPRE, CHRND, HOXC9, OR2C3, PDE4B, NOTCH3, TRIM28, SLC39A7, FBN2, INTS1,
CD248, EDNRB, TSSK1B, IL11RA, FLII, HSPB6, MEST, CTNNA1, CDC42EP5, TMEM132A, MMP25, LAMB2, HOXD13, GJD3, DDR1, MSN, SEPTIN9, NKX2-8, LIFR, LRP1, PPAN-P2RY11, PLEC, SHOX2, CDH11, RPL36AP40,
SCARF2, MLEC, CD48, PCDHGB4, NTN3, FGF11, PRKCSH, IGFBP2, RHOD, COL21A1, DUXAP8, SEPTIN2, FSTL1, ZYX, CMIP, RP11-885B4.2, NUMA1, SUSD2, EIF4G1, MAB21L2, CACNG4, FLNA, ARFGAP1, ASS1P1, SND1,
ASAP3, TC2N, PTH1R, RPS2P5, UGT2A3, OR6E1P, PLD4, CAPN5, FAM25A, AC007389.1, PXDN, MT1JP, CTD-2547E10.6, OR3A3, LGALS9DP, PKN1, RP11-215A19.2, CUL7, HOXC8, LRP5, GCN1, AF011889.5, ADAMTS9, YTHDF3, GNB4,
SVEP1, SLC34A3, RP11-382B18.5, YKT6, RP11-351O2.2, ANKRD52, FHL1, VIPR2, RP11-506K19.1, CNOT12, RNASE2, UGT2B17, TSPAN11, XXBAC-BPG181B23.6, MMP23A, LINGO4, KCTD12, RP11-403I13.9, PBXIP1, MCL1, RP11-403I13.4, HSPB7, IGFBP4, AC027682.1, SHC1,
DDR2, RP11-192I24.1, SAA2-SAA4, H6PD, EPHA3, C4B_2, TFPI2, IGHG4, FMOD, TUBB8P10, LYPD1, CNTFR, IGHG2, GNAI2, RP5-1121H13.1, OOSP1, MSI2, C3orf85, RP11-1223D19.2, SLC17A8, MAN2B1, LMNB2, C19orf33, EIF3B, PCOLCE,
SEC16A, MEGF6, FBN3, RP11-369J21.13, ADAMTS17, ST3GAL1P1, ADAMTS10, PRSS12, TSPAN33, HNRNPL, ABL1, EEF2, PIK3R6, RP11-100G15.10, AC055876.1, SERPINH1, SYT14P1, AREG, STRN4, AC213203.1, LA16C-60H5.7, ADAM9, OS9, SVIL, LASP1,
ASCL5, NTRK2, FZD7, EXOC7, GRIN2D, SFN, KIRREL1, BARX1, BLTP2, C11orf86, HSPA12B, IFITM4P, WDR6, PCNX3, HMGB3P18, RP11-588H23.5, TRAF7, NEURL4, AMOTL1, NES, GRAMD1A, TRPC5OS, VARS1, IGLON5, CCDC80
